# CDK5RAP1

Organism: Homo sapiens
Source: Harmonizome dataset Pathway Commons Protein-Protein Interactions
Set type: interacting protein
Association: protein-protein associations from low-throughput or high-throughput protein-protein interaction data
Measurement: association by data aggregation

CDK5 regulatory subunit associated protein 1. This gene encodes a regulator of cyclin-dependent kinase 5 activity. This protein has also been reported to modify RNA by adding a methylthio-group and may thus have a dual function as an RNA methylthiotransferase and as an inhibitor of cyclin-dependent kinase 5 activity. Alternative splicing results in multiple transcript variants that encode different isoforms. [provided by RefSeq, May 2013] (NCBI Entrez Gene Database, 51654)

Genes (7):
- CDK5R1 (cyclin dependent kinase 5 regulatory subunit 1)
- EXOSC5 (exosome component 5)
- BAG3 (BAG cochaperone 3)
- UBC (ubiquitin C)
- EXOSC3 (exosome component 3)
- CDK5 (cyclin dependent kinase 5)
- TAF1 (TATA-box binding protein associated factor 1)

Link: http://www.ncbi.nlm.nih.gov/gene/51654
